Set: Citalopram
Species: Homo sapiens
Database: Enrichr library MAGMA Drugs and Diseases
Set type: genes mapped to variants associated with a trait
Resource: https://github.com/nybell/drugsets/tree/main/DATA/GENESETS

Genes (38):
- ABCB1 (ATP binding cassette subfamily B member 1)
- ADRA1A (adrenoceptor alpha 1A)
- BDNF (brain derived neurotrophic factor)
- CACNA1C (calcium voltage-gated channel subunit alpha1 C)
- CHRM1 (cholinergic receptor muscarinic 1)
- COL26A1 (collagen type XXVI alpha 1 chain)
- CREB1 (cAMP responsive element binding protein 1)
- CRHR2 (corticotropin releasing hormone receptor 2)
- CYP2C19 (cytochrome P450 family 2 subfamily C member 19)
- CYP2D6 (cytochrome P450 family 2 subfamily D member 6 (gene/pseudogene))
- CYP3A4 (cytochrome P450 family 3 subfamily A member 4)
- CYP3A5 (cytochrome P450 family 3 subfamily A member 5)
- DTNBP1 (dystrobrevin binding protein 1)
- EHMT2 (euchromatic histone lysine methyltransferase 2)
- ERICH3 (glutamate rich 3)
- FKBP5 (FKBP prolyl isomerase 5)
- GLDC (glycine decarboxylase)
- GRIA3 (glutamate ionotropic receptor AMPA type subunit 3)
- GRK5 (G protein-coupled receptor kinase 5)
- GSK3B (glycogen synthase kinase 3 beta)
- HRH1 (histamine receptor H1)
- HTR1B (5-hydroxytryptamine receptor 1B)
- HTR2A (5-hydroxytryptamine receptor 2A)
- IL11 (interleukin 11)
- METTL21A (methyltransferase 21A, HSPA lysine)
- NEDD4L (NEDD4 like E3 ubiquitin protein ligase)
- PAPLN (papilin, proteoglycan like sulfated glycoprotein)
- REEP5 (receptor accessory protein 5)
- RFK (riboflavin kinase)
- RORA (RAR related orphan receptor A)
- SERPINE1 (serpin family E member 1)
- SLC6A2 (solute carrier family 6 member 2)
- SLC6A3 (solute carrier family 6 member 3)
- SLC6A4 (solute carrier family 6 member 4)
- SRP19 (signal recognition particle 19)
- TPH1 (tryptophan hydroxylase 1)
- TPH2 (tryptophan hydroxylase 2)
- TSPAN5 (tetraspanin 5)
